histone dopaminyltransferase activity (GO:0120297)
Homo sapiens, miEAA, GO Annotations indirect mature

microRNAs (7):
- hsa-miR-30a-5p
- hsa-miR-155-5p
- hsa-miR-34a-5p
- hsa-miR-127-3p
- hsa-miR-375-3p
- hsa-miR-1285-3p
- hsa-miR-7-5p
